# opioid abuse

Organism: Homo sapiens
Source: Harmonizome dataset DISEASES Text-mining Gene-Disease Association Evidence Scores
Set type: disease
Association: gene-disease associations from automated text-mining of biomedical literature
Measurement: association by text-mining

A substance abuse that involves the recurring use of opioid drugs despite negative consequences. (Human Disease Ontology, DOID_11206)

Genes (52):
- OPRM1 (opioid receptor mu 1)
- NPFF (neuropeptide FF-amide peptide precursor)
- OTP (orthopedia homeobox)
- GRIN3B (glutamate ionotropic receptor NMDA type subunit 3B)
- FRS2 (fibroblast growth factor receptor substrate 2)
- CCKAR (cholecystokinin A receptor)
- PNOC (prepronociceptin)
- GRIN2D (glutamate ionotropic receptor NMDA type subunit 2D)
- CCKBR (cholecystokinin B receptor)
- PDYN (prodynorphin)
- ADCY5 (adenylate cyclase 5)
- NKX2-2 (NK2 homeobox 2)
- OPRL1 (opioid related nociceptin receptor 1)
- PRDM16 (PR/SET domain 16)
- OPRK1 (opioid receptor kappa 1)
- CCK (cholecystokinin)
- TAC1 (tachykinin precursor 1)
- SYNE1 (spectrin repeat containing nuclear envelope protein 1)
- CCR3 (C-C motif chemokine receptor 3)
- CCL4L2 (C-C motif chemokine ligand 4 like 2)
- CCL4L1 (C-C motif chemokine ligand 4 like 1)
- PDCL (phosducin like)
- CYP3A4 (cytochrome P450 family 3 subfamily A member 4)
- SIX1 (SIX homeobox 1)
- NOCT (nocturnin)
- EGR2 (early growth response 2)
- CCR5 (C-C motif chemokine receptor 5)
- ARRB1 (arrestin beta 1)
- IRF7 (interferon regulatory factor 7)
- PENK (proenkephalin)
- PSENEN (presenilin enhancer, gamma-secretase subunit)
- LAX1 (lymphocyte transmembrane adaptor 1)
- ATF3 (activating transcription factor 3)
- DCXR (dicarbonyl and L-xylulose reductase)
- CREM (cAMP responsive element modulator)
- CSN1S1 (casein alpha s1)
- TACR1 (tachykinin receptor 1)
- NPS (neuropeptide S)
- POMC (proopiomelanocortin)
- ITGAM (integrin subunit alpha M)
- CCL4 (C-C motif chemokine ligand 4)
- BDNF (brain derived neurotrophic factor)
- CXCR2 (C-X-C motif chemokine receptor 2)
- TLR4 (toll like receptor 4)
- FOS (Fos proto-oncogene, AP-1 transcription factor subunit)
- TRPV1 (transient receptor potential cation channel subfamily V member 1)
- SOX2 (SRY-box transcription factor 2)
- TLR3 (toll like receptor 3)
- CCL2 (C-C motif chemokine ligand 2)
- MECP2 (methyl-CpG binding protein 2)
- CCL5 (C-C motif chemokine ligand 5)
- DRD2 (dopamine receptor D2)
